Organism: Mus musculus
Source: miEAA, GO Annotations indirect mature

microRNAs (46):
mmu-miR-101b-3p mmu-miR-105 mmu-miR-129-5p mmu-miR-136-5p mmu-miR-138-5p mmu-miR-144-3p mmu-miR-146a-5p mmu-miR-146b-5p mmu-miR-15a-5p mmu-miR-1894-5p mmu-miR-1896 mmu-miR-1938 mmu-miR-195a-5p mmu-miR-199a-5p mmu-miR-200a-3p mmu-miR-204-5p mmu-miR-207 mmu-miR-217-5p mmu-miR-22-3p mmu-miR-26a-5p mmu-miR-27a-3p mmu-miR-27b-3p mmu-miR-291a-3p mmu-miR-291b-3p mmu-miR-294-3p
mmu-miR-295-3p mmu-miR-297a-5p mmu-miR-29a-3p mmu-miR-29b-3p mmu-miR-302a-3p mmu-miR-302b-3p mmu-miR-302d-3p mmu-miR-3110-5p mmu-miR-340-5p mmu-miR-343 mmu-miR-34a-5p mmu-miR-350-3p mmu-miR-451a mmu-miR-467b-5p mmu-miR-5125 mmu-miR-546 mmu-miR-669f-3p mmu-miR-712-5p mmu-miR-7b-5p mmu-miR-875-5p mmu-miR-9-5p

microRNA set: positive regulation of adipose tissue development (GO:1904179)
